Kdm6b
Mus musculus, miEAA, miRTarBase mature

microRNAs (5):
- mmu-miR-138-5p
- mmu-miR-148a-3p
- mmu-miR-185-5p
- mmu-miR-339-5p
- mmu-miR-541-5p
